microRNA: gga-miR-184b-5p
Species: Gallus gallus
Database: miRDB v6.0
Method: targets predicted by MirTarget, scored from 50 to 100; a score above 80 is most likely real

Predicted targets, score 80 to 90 (22):
TRIL, CNTNAP4, RBM12, FAM13C, SETD2, LOC100858777, YY2, SLC35F5, RFX7, HMGN1, SMARCA2, KCNG4, GPR62, KLHL5, NPEPL1, PRRG4, AHSA2, FIGN, SHOX2, EPC2, KBP, GRIA4

Predicted targets, score 90 to 100 (8):
CPPED1, GFM1, GLRX5, MRPS6, NUP88, PHF20L1, RAB12, SLC13A2

Transcript models since retired from RefSeq, score 80 or more (10):
- XM_003641991
- XM_015281775
- XM_004941941
- XM_015287552
- XM_015287553
- XM_015287554
- XM_015285667
- XM_004942982
- XM_015289938
- XM_015288024
